Organism: Homo sapiens
Source: Harmonizome dataset HMDB Metabolites of Enzymes
Set type: metabolite
Association: protein-metabolite associations by manual literature curation
Measurement: association by literature curation

Genes (39):
- PIGY (phosphatidylinositol glycan anchor biosynthesis class Y)
- B3GALT5 (beta-1,3-galactosyltransferase 5)
- NPC2 (NPC intracellular cholesterol transporter 2)
- PIGZ (phosphatidylinositol glycan anchor biosynthesis class Z (Gwada blood group))
- PIGB (phosphatidylinositol glycan anchor biosynthesis class B)
- PIGM (phosphatidylinositol glycan anchor biosynthesis class M)
- GBGT1 (globoside alpha-1,3-N-acetylgalactosaminyltransferase 1 (FORS blood group))
- CPTP (ceramide-1-phosphate transfer protein)
- PIGC (phosphatidylinositol glycan anchor biosynthesis class C)
- CD1A (CD1a molecule)
- PIGH (phosphatidylinositol glycan anchor biosynthesis class H)
- PLEKHA8P1 (pleckstrin homology domain containing A8 pseudogene 1)
- PIGO (phosphatidylinositol glycan anchor biosynthesis class O)
- PIGU (phosphatidylinositol glycan anchor biosynthesis class U)
- PIGS (phosphatidylinositol glycan anchor biosynthesis class S)
- CD1E (CD1e molecule)
- PIGW (phosphatidylinositol glycan anchor biosynthesis class W)
- PIGX (phosphatidylinositol glycan anchor biosynthesis class X)
- B3GNT5 (UDP-GlcNAc:betaGal beta-1,3-N-acetylglucosaminyltransferase 5)
- PIGN (phosphatidylinositol glycan anchor biosynthesis class N)
- GBA2 (glucosylceramidase beta 2)
- GLTP (glycolipid transfer protein)
- CD1C (CD1c molecule)
- PIGT (phosphatidylinositol glycan anchor biosynthesis class T)
- GPAA1 (glycosylphosphatidylinositol anchor attachment 1)
- PIGK (phosphatidylinositol glycan anchor biosynthesis class K)
- PLEKHA8 (pleckstrin homology domain containing A8)
- PIGL (phosphatidylinositol glycan anchor biosynthesis class L)
- CD1D (CD1d molecule)
- CD1B (CD1b molecule)
- GLTPD2 (glycolipid transfer protein domain containing 2)
- PIGV (phosphatidylinositol glycan anchor biosynthesis class V)
- PIGP (phosphatidylinositol glycan anchor biosynthesis class P)
- PIGF (phosphatidylinositol glycan anchor biosynthesis class F)
- PIGQ (phosphatidylinositol glycan anchor biosynthesis class Q)
- GM2A (ganglioside GM2 activator)
- PIGG (phosphatidylinositol glycan anchor biosynthesis class G (EMM blood group))
- PIGA (phosphatidylinositol glycan anchor biosynthesis class A)
- LBP (lipopolysaccharide binding protein)

Gene list: Ganglioside GT1c (d18:0/18:1(9Z))
Link: http://www.hmdb.ca/metabolites/HMDB11997
